Set: Rat proximal tubule TF network identified by wTO.
Species: Homo sapiens
Database: Enrichr library Enrichr Users Contributed Lists 2020
Set type: gene lists contributed by users
Resource: https://maayanlab.cloud/Enrichr

Genes (31):
POU6F1, UBTF, MLX, USF2, CIZ1, MYRF, PBX2, RNF114, TFEC, TP53, BOLA3, USF1, HES6, ZHX3, TEF, CIC, KLF3, TSC22D1, DBP, FOXO4, ID2, MEIS2, ZBTB7A, TAF11, AFF1,
FOXJ3, PPARD, RARA, ZFP91, ZMAT2, CDC5L
